Gene set: kynurenine metabolic process
Species: Homo sapiens
Database: Harmonizome dataset GO Biological Process Annotations 2023
Description: The chemical reactions and pathways involving kynurenine, the amino acid 3-(2-aminobenzoyl)-alanine. (Gene Ontology, GO_0070189)
Link: http://amigo.geneontology.org/amigo/term/GO_0070189
Set type: biological process
Association: gene-biological process associations from curated gene annotations
Measurement: association by literature curation

Genes (9):
- AADAT (aminoadipate aminotransferase)
- AFMID (arylformamidase)
- IDO1 (indoleamine 2,3-dioxygenase 1)
- IDO2 (indoleamine 2,3-dioxygenase 2)
- KMO (kynurenine 3-monooxygenase)
- KYAT1 (kynurenine aminotransferase 1)
- KYAT3 (kynurenine aminotransferase 3)
- KYNU (kynureninase)
- TDO2 (tryptophan 2,3-dioxygenase)
